Organism: Rattus norvegicus
Source: Gene Ontology annotations
Aspect: biological process
Evidence codes: ISO sequence orthology

Genes annotated directly (3):
- Nr1i2 (nuclear receptor subfamily 1, group I, member 2): involved in, ISO
- Trex1 (three prime repair exonuclease 1): acts upstream of or within, ISO
- Mx2 (MX dynamin like GTPase 2): involved in, ISO

Further genes annotated to more specific terms (38):
Hdac4 Stat4 Oas1d Oas3 Ifitm3 Stat2 Irf3 Ifne Ifih1 Jak1 Ifnar1 Gpr108 Irf7 Ifnk Stat1 Ifna4l1 LOC120103159 Oasl2 Ifitm1 Trim65 Sin3a Ifi27 Oas1i Myd88 Oasl
Ifnb1 Oas1h Irak1 LOC120103158 Ifna4 Oas1a Oas1b Oas2 Cr2 Ifna5 Ifnar2 Ifna1 Tyk2

GO term: cellular response to type I interferon
Any process that results in a change in state or activity of a cell (in terms of movement, secretion, enzyme production, gene expression, etc.) as a result of a type I interferon stimulus. Type I interferons include the interferon-alpha, beta, delta, episilon, zeta, kappa, tau, and omega gene families.
Identifier: GO:0071357
Synonyms: cellular response to type I IFN
Parent terms: is a response to type I interferon; is a cellular response to cytokine stimulus
Child terms with annotated genes: type I interferon-mediated signaling pathway (39)
